NR5A2 (human) (part 1 of 2)
Homo sapiens, Enrichr library TRANSFAC and JASPAR PWMs

Set type: genes with a predicted binding motif of a transcription factor near the promoter
Resource: http://jaspar.genereg.net/html/DOWNLOAD/

Genes (3808):
POFUT3, MEI1, PLPP3, MRM1, BCL2L10, TGM6, MYOZ3, KCNA10, DHX35, ZNF695, MAGEA5P, SAR1B, TRPV5, PRMT9, UBE2E2, KIAA0319, LDLR, RRP7A, MPDU1, PRKD2, ZNF559, CORO1B, GAS2L3, ETV7, SARDH,
THADA, SUN5, EIF4G1, CC2D2B, KCTD17, STAT6, WDR55, ODF1, NIBAN3, CALB1, ADD2, RNF175, S100A7P3, NAT1, PKHD1, DHX40, DLG3, ARPC1A, COPS4, EBPL, MB, SH3D19, DNAJC4, HTR7, TTC7B,
EHF, ANKRD26, NIPSNAP2, EYA3, SPO11, ZNF765, PPEF1, RAP1A, IL16, GRAMD2A, FEM1B, SPTLC3, OSBPL10, SNCG, CCDC34, PTBP1, NUDT3, LAG3, CRTC1, ANKRD13C, MADCAM1, ASAH2B, ASMT, PLXND1, RNF138,
COPS3, RTF2, MIS12, SI, ZC2HC1C, DYNLT2B, SLC41A3, SLC1A3, GAPDH, FBL, ATP2A1, PLOD3, KIT, FMR1NB, LARP4, FAM43B, KBTBD4, ZNF296, NDUFA7, FAM184A, ADGRA2, LGALS7B, LYPD6, CAMK1G, ITGB1BP2,
SOX5, P2RY6, NKX2-5, TP53I11, CLDN5, CLCN7, MYSM1, VSX1, HLA-DQA2, STH, FABP1, PARP14, MTHFSD, IDUA, MAP2K1, MAN1B1, RNASEH2C, TINAGL1, ANG, NF1, KLC4, ERCC3, H6PD, USP3, USP27X,
OSBPL2, ARHGAP26, TAPBPL, GOLGA7B, RNF167, HDAC6, KIF2B, PRKN, CTPS1, PLP2, FBXO24, NMNAT3, NCF2, TNFAIP1, ATP6V0D1, CLSPN, ZNF257, PERP, INPP5D, KLHL10, SNAP23, GH1, CCR1, ARVCF, PLAC8,
MBL2, SIGLEC10, EIF1AD, PRELID1, ABCG4, DNAJC5G, NRSN2, FAT2, CCDC9, PPIC, CRYGN, UBA7, RBM28, SLC26A5, CD276, UBE2F, RPS6KA5, C1QC, CLDN23, ZFHX2, TSC22D3, PDGFB, PLA2G2F, TXNRD2, KCNK3,
NYX, SEC22C, CIMAP1A, CGB2, BMP10, ERC2, SLC14A1, FOXS1, PRR29, ERLIN1, LYNX1, ZNF234, RNF207, ASB17, CTRB1, EIF4EBP1, AKAP1, RPIA, SMPD4, NPFFR2, UBALD2, RHOA, ZNF736, HARS2, NFKB1,
RABL2B, MERTK, MAPKAP1, COL16A1, HIPK1, DHX15, DXO, SLC7A6OS, SACK1G, PRPF40A, SLC51A, GM2A, SCML4, RRS1, PLEC, ITPR2, CDC42SE1, GBE1, IRX6, ST3GAL4, PDCD2, PLA2G4B, MT1B, APBA2, SLX4,
STARD3, DEFB119, PDLIM2, TRIM34, DUSP13B, CHD8, PLAC1, ATG16L2, PLEKHG4B, CATSPER1, TSPAN14, MIEF2, BPIFB1, STK4, PSEN2, PXN, RPP40, MTFR1, TMEM229A, CKMT1A, EPHB1, PODNL1, ALPG, EVI5L, SON,
SAMD9, TMEM52, STRN, MICOS10, NDUFA2, NPW, MMP27, DEFB1, PHLDA1, SAMHD1, TIGIT, CCM2, SLC25A14, ATP6V0A4, SLC24A5, LOC100132247, MGLL, SP140L, RNF10, CCZ1, FBXL4, SLC22A11, DGLUCY, GGT1, RITA1,
HCN2, STAB1, PARP6, TAP2, NRK, MBD3L1, TDP2, ZFP30, KRT10-AS1, PTGER3, BEST3, HSD17B3, TMEM223, RNF151, ZFYVE1, FMO1, PIK3R6, SLC36A2, SCNM1, LMAN1, NEDD4L, CGB1, SLC12A6, PGBD1, C10orf62,
DISP2, MAGEB1, FUS, KRTCAP2, PGLYRP4, MT3, SNX17, BUD23, ITPA, FANCA, MT1X, CCSER2, FERMT1, PILRA, SHANK2, GNLY, LEPROT, TRPC5, TRIB2, NTRK2, GSTA3, PLA2G15, PRSS36, FCGR3A, SPATA32,
PLB1, GIPC3, PDK1, SLC27A5, CEP170, SH2D3C, EME1, DMRT1, SLC22A2, IRAG1, ARHGAP33, KLK6, PNPLA5, NPAT, RADIL, SPDYA, CA4, FGD4, DTX3L, CYB561A3, YOD1, KRT16, CFC1, TDRD1, DORIP1,
C14orf180, GCAT, C6orf141, DLEU7, AHCYL2, CAPN8, SAMD12, ESRRA, VCL, SFTPD, DNAH1, KCNK17, IGLL1, MYDGF, SEMA4C, CELA3A, RNF25, PTPN18, CCNY, LAYN, MSI2, C16orf78, PLA2G3, ST6GAL1, RXRB,
FGF4, CACNA1F, CUTC, ZDHHC19, EYA2, MYADM, MCF2, HSBP1L1, RRAGB, ZNF181, MRPL47, MATN3, ZNF519, EREG, ACOT11, GTF2A1, DNPH1, ZNF595, HSD17B13, CAMP, TMEM92, DCP2, ATP13A2, RBM47, CSNK1E,
IL17RE, ISYNA1, MICAL3, CD247, WDR81, GET4, PSCA, OR7A5, PCSK6, TMEM119, CHIT1, PRDX2, CIMIP5, CCZ1B, ATP5F1A, CELF1, KCNK7, FABP6, KEL, HAS2, GPR15LG, MAGED1, NEDD9, RAB33B, DNASE1,
KIF22, LGALS3, PCM1, SMCO4, MOK, SLIRP-OT1, LILRB3, ZNF513, SLC9D1, PRKX, IL21R, UQCRFS1, GNAI2, PDRG1, CDA, FGFR3, SLC4A3, PCBP4, ARX, PLEKHA4, CA12, ZIK1, GDF6, CYP4F12, LOC441869,
ZNF473, SLC2A6, NTPCR, SSX2, CDY2B, CLEC2D, HERC2, MARCKS, DENND2B, SLC30A4, RPL31, STPG1, NAPEPLD, TUBE1, RAB20, RACGAP1, NFE2, NOS1, VPS41, BLMH, TSHZ2, RHBDL1, CYB5R5, WFDC10B, GPS1,
KLHL29, BLOC1S3, TM7SF2, RS1, CDHR5, SMAD7, NPPA, C16orf82, MYH11, LRIG2, MIR646HG, CLDND1, CD72, CALCOCO1, CYP2W1, RRAD, ZNF641, PHOSPHO1, RBSN, CHKB, THRAP3, PPP2CB, COX6B1, ATP11B, MAP3K12,
CPAMD8, TPST2, SYNM, TNPO3, EIF3H, RALGAPB, LRRC49, RAPGEF4, SLC25A21, CX3CL1, SPATA8, DCAF7, BACE1, HSPA5, SYCE2, NDRG4, TOR2A, MARCHF8, TF, ATP13A4, DHRSX, WDFY3, RGSL1, HAND2, CLMP,
TTLL4, CCL22, H2AJ, LPP, MMEL1, RHD, RAB3GAP1, PHF8, CD99L2, PEMT, FMO5, C14ORF181, CLDND2, KRTAP10-2, CMKLR1, TFF1, NXPE4, CRYAA, PAMR1, FAM156B, IL1R2, NDUFS1, TTC39A, SLC17A3, ANO1,
NFIC, SPRYD4, ARHGAP9, CYTH4, DDT, CFAP251, ADGRD1, KCTD13, LRRC10B, RUMY2, PTGDR, RACK1, KDM5A, KCNIP1, PLPP7, YIPF3, LOC100500938, GCK, LDB3, KCNC4, PACC1, HCFC1R1, TCERG1, HYLS1, SNAP91,
SLC22A20P, MIA, SLC16A13, ACTB, TDRD6, GORASP2, CHST2, ABCC11, BCAR1, ENTHD1, PLA2G12B, E2F3, PPTC7, ATL3, COASY, MAGEC3, OLFML1, DMBT1, ZNF136, AKT1S1, PPP1R13L, COQ6, TMEM182, CAVIN2, MST1R,
XKRYP7, BLTP2, ZNF805, PCP4, FAU, GAB3, FMO2, ZNF512B, NFASC, KNSTRN, PTPN11, HHATL, ADPGK, TRMT11, MR1, FXYD6-FXYD2, AR, TRIM54, SPTB, ILK, DLG2, MASP1, KRABD4, CUL7, EPCIP,
ZNRD2, DNAH2, LTF, PPL, BRDT, ATP6V1E1, C6orf163, PIBF1, TSPAN3, EPHA1, PPIL2, ERGIC3, HS6ST1, SP7, COL20A1, KCNE5, B4GALNT2, NCKAP5L, ELP3, CDK11B, MZB1, SEPTIN6, FGF2, PON1, RTN2,
ZNF750, HS6ST2, LANCL2, LRIT1, C1orf210, EWSR1, DEFA6, LRRFIP1, TMEM255B, SLC18B1, PRKACG, SHANK1, MUC17, SEPHS2, PDE1C, CCDC22, SMTN, DOHH, RAB11FIP5, KLK2, HPCA, SLC39A11, SEPTIN10, NEBL, SLC25A43,
IGSF22, ZNF397, SCAF4, MGAT4B, ST6GALNAC1, SPATA31A3, KRTAP12-4, BLVRB, HOXD4, PI16, ZIM2, ZNF566, TMEM255A, DHH, OCEL1, ANO7, GPIHBP1, NR1H4, FAM167A, PDE6G, PCDHGA8, ACE, YWHAE, HIGD2A, DNAAF4,
MUSK, TAB1, SPACA4, IDI2, DMTN, OAT, UQCC1, CHST8, C11orf68, EPS8, LINC02902, DAZAP2, KIAA1143, ACOX2, CALML4, CMC2, WDCP, SEC22A, CCDC18, OR52D1, TNNI2, RAB26, HINT1, CYP17A1, CAMK2N2,
CCDC74B, LHX8, PSMG4, POLRMT, GALC, RND1, DNTTIP1, LRP11, ATP6AP2, TUBB1, NSUN5, COX14, GOLGA3, PAPPA2, AP5B1, ZFP3, P2RY2, ESPNL, CDC6, SELPLG, CDKN1A, AQP5, TRIM48, TTYH3, SMARCD3,
NPAS3, APPL2, SLC3A1, CLCC1, IRF2BPL, DHX37, ARHGEF10L, PAPOLG, TMC5, ZPLD1, LHFPL2, SSH3, ADCK1, KLHDC8B, CHAD, TCAF2, HAUS8, CFC1B, PFN4, GCFC2, VWA2, ZBTB24, SLC12A5, RAB39B, CCL16,
OAS2, SLC61A1, DHRS4L2, NCF1, ABCB9, ZNF554, CMKLR2, SLFN13, ATN1, MEST, SERPINB8, BTBD9, ECT2L, DUOXA2, NID1, PPP5C, KIF14, MATCAP1, MRGPRF, THAP3, PEG3, COL9A1, CHTOP, NCF4, NKX6-3,
ZNF557, TCP11, CCDC3, HTATIP2, SLC25A42, NWD1, ETV5, N4BP1, C18orf32, TTC24, GTF2IRD1, BRD4, SNAPC3, RP2, GML, CEMP1, ENPP7, CADPS2, NHERF2, CYB5B, ATP1A3, RSPO4, SOWAHD, SERPINA10, SLC23A1,
TIMMDC1, IL13RA1, MED11, RRP12, NEK9, CHIC2, GTF2H5, PRPF4, TSPOAP1, ZBTB7C, SYNGR1, GALT, ARHGAP17, PTPN7, SLA, H1-10, ACVR1, STEAP3, MACROD1, DAND5, DIP2B, SLC16A12, SERPINB7, LDLRAD4, BTN1A1,
IL1RN, PPA1, LAMA2, NXF1, EMX1, CREM, MIOX, RABEP1, DGAT2, ABCE1, IL36G, A4GALT, NEK10, ZNF182, SLX9, SLC5A7, KDELR1, PAQR5, METTL27, TTLL1, TINAG, RIPOR1, SLC13A3, ATXN3L, NCBP3,
CCT6A, MORN5, PGAP2, KLF2, SMOX, CPNE2, STXBP1, FGR, PLCB3, CCL7, SIRPB2, MLF1, CCN5, NPHS1, IBTK, NCS1, CST9L, LST1, VEPH1, PHACTR4, CYP2A13, GNPAT, SPDYE1, NDUFAF7, NUB1,
RFT1, GRIK5, DCTN1, MPST, OVOL2, UBE2S, ICAM2, CCL14, FAM91A1, ZNF174, LRRN4CL, TEX101, WNT10B, MAPT, EXOSC6, UCK2, HNF1A, GP1BB, S100A2, SPANXA1, LOC389333, NR3C1, UMOD, CCP110, AGAP1,
HBG2, SSX5, NUDT4, COX7C, XYLT1, CAPN3, FHL1, IL27, MYL10, DNMT3B, HHIPL2, RNF181, PRNP, RNF123, NSFL1C, CLGN, FOXD4L1, ZSWIM4, ZNF57, ECHDC1, APOBEC1, KCTD4, POGZ, KRTAP10-6, C3orf18,
ZBTB26, LCLAT1, HMGB4, MAML3, PRODH2, GNPDA1, YIF1B, ITGAV, AKR1C1, PSMB8, KCNQ1, GOLGA6L9, CSF2, FOLR1, NCK2, NOP53, GRAMD4, ATP5MF, TUBA4A, GINS1, SBF1, AMOT, ZSCAN2, USP48, CKLF,
FICD, CTPS2, BSG, EIF2B4, GABPA, TRAPPC4, TRIM40, LRRC15, OR10W1, MCL1, LY75, ALKBH6, HHLA2, SLC25A5, ADAMTS5, MYO9B, POU2AF1, PSMB11, ITGAL, CDH16, GTF3C2, FCGR1A, PDE3B, TAFA2, GMNN,
SELENOV, ZNF630, USP5, NDUFAB1, AOAH, PCDHB16, NR1D1, LDHAL6B, LILRB2, SMURF1, GRHPR, CASZ1, CD109, PRH2, MYO7B, SYMPK, CXCR3, NEGR1, AKNA, SLC25A32, PHF1, NDUFB4, CHST4, LOC81691, GOT1L1,
ORC6, NR2C2AP, DDX31, PRUNE1, GNRH2, CT45A5, CAPZB, ASB14, CSF1R, GDF3, SF3B1, LENEP, KRT35, C4BPB, PRKD1, ELP5, CACNG1, NACA, G0S2, TCF19, ZNF671, AKIRIN1, CTTN, SNHG28, BTBD1,
NEURL1B, NKAPD1, H2BC8, ELN, STMP1, FEN1, C5orf47, EPS8L1, RB1CC1, SYP, C20orf203, NPTX1, NRN1L, DPH7, ADA2, SLC38A9, PPP1R14A, GGT5, FUT2, DDIT4, CYSTM1, C1orf122, IL4, HSF1, MAEA,
MAGEB16, MROH7, NRG3, EIF3F, CNGB1, PRDM11, RNASET2, RAB7A, CSAG1, RNASE4, MOCS1, EIF4A1, ACOT7, FXYD5, PEX26, SIGMAR1, THY1, LKAAEAR1, PNKD, OXR1, SGK2, AKR1E2, SELENOK, IQSEC1, MBLAC2,
DBN1, MEGF11, FXYD2, EXTL1, MIA2, RTL9, PRAME, CCL26, RHOBTB2, INTS7, CCDC142, BMF, DNAJB3P, HRH4, TRAF2, LAMB2, LMO3, ARHGAP24, LY9, PPP2R5B, DNAJC3, PML, ARMC5, DCST1, ERAP1,
APC2, CLDN10, PLSCR4, RIMBP2, LGI2, SYT6, CHID1, TDRD12, CUEDC1, LINC02875, CLSTN1, CKAP5, FAM110A, FAM193B, UFD1, CRIP1, PRM2, B4GALT5, WIPF1, RAB11A, ARPC5, H1-6, TPM4, CACNA2D2, PBX4,
MICU3, CEACAM3, CELF2, MRPL35, TAF5L, TAGLN, RNF186, SIAE, BAG6, ANXA13, SQSTM1, CAND1, FAM194C, PNPLA4, TRIM17, SPINK13, BAK1, CCND3, KRAS, CXCL16, VIT, EPSTI1, RGS19, UBOX5, PSMD6,
CCL20, OPN3, MBTPS2, OBSL1, TMED9, GARS1, ERG, EMP3, ARL14EP, NUSAP1, RD3, CEACAM21, NELFB, RRAS2, TP73, TLN1, SLC46A2, SLC2A12, NLRP3, RUVBL2, IL17RB, TMOD3, MAD2L1BP, CALB2, HOXD9,
LOC643008, STRIP2, NIPSNAP3A, NDRG3, NUTM2A, LILRA2, TC2N, NFYC, SPRY1, ITPR3, BBS9, HSPA9, TNS4, CAMK1D, UBP1, KYAT3, NRBP2, TDRD5, OGG1, MAP2K4, KRT83, UROC1, XXYLT1, NEK2, KCTD16,
AZU1, PRSS37, MLX, PPP1R1C, PSMA2, PTPN23, CPEB1, TXNRD1, DLGAP4, DVL3, MRAP2, CES4A, HPS6, IL22RA2, FOXQ1, ZNF493, PTPRD, SH2D2A, LIMS3, TMEM11, SCYL1, PPP1R1A, GAS2, BFSP1, MX1,
CDY1, KCNJ14, AKR1C2, CPNE1, ZNF668, TARP, PLCG1, PAQR4, CPLX4, MATR3, PI4KA, E4F1, CA6, ZNF675, SPINT2, VMO1, ATP1A1, IFI27L1, RASGRF1, TNS2, RAB11FIP1, KIAA1549, MGAT5B, KIF17, THBS2,
ULK3, C11orf65, ZNF185, VPS4A, H2BC18, ABCG5, APBB1, RASL10B, MSN, KIAA1755, ATXN10, SPN, CRYBA1, PIGN, SPATA31D4, RAP1GAP, SLC35H1, ADRA1D, IL34, ACVR1C, IQCK, EMSY, CD226, SLC8A1, RTP3,
TIAM2, SMPDL3A, SLC29A4, DNAJC16, TUSC2, CDC20, ZNF575, MAPK8, SKA3, PRKCD, ACKR1, COL26A1, UNC80, ELMO2, GPD1, HSF2, COL11A2, TTC19, CSF1, LONRF3, KLHL31, SYCP1, OLFM2, ZNF581, SERPINC1,
DPF1, TMEM215, BCL6, RPL7L1, HMHB1, SLC47A1, SRBD1, ECE1, USH1C, CCL28, SAMD5, CYP7A1, GCSAML, LOC100287428, BCAP31, RALGPS2, VAV2, C1orf94, UBL4A, CLDN11, EDC4, REG3G, OSBPL5, ACSM2B, SCN2A,
KCNN3, COPB2, KIR3DL3, BIRC7, NFIX, NCKIPSD, FOXD4L4, CALD1, LGALS7, PPP1R16B, TMEM244, TEX13B, ITPK1, DUSP11, OAS3, LOC100132146, MYH14, GDPGP1, ZNF420, SLC10A1, C12orf43, ASB2, MASP2, CSE1L, AMER1,
ZNF385A, ATF7IP, GDAP1L1, SUPT6H, TIMCC, PACSIN3, CDK5RAP2, HRH2, RCHY1, EHD2, TAS2R3, PTRH1, ATP6V1B1, TAF12, SAXO1, TDRP, ARHGEF10, KCNH2, EID2B, ZNF517, G6PD, STRC, CNTLN, LRP8, ADGRB1,
MPPE1, CDCA5, MYD88, TFRC, ACTL6A, KCNE2, LCOR, MIER3, XRRA1, CAPS, MRPL24, MRPL28, BAP1, TEAD4, LHFPL7, SLC22A5, SLCO2A1, PON3, ARIH2OS, CLIP3, BCAT1, PRMT2, UQCR10, CCDC144NL, RUNDC3A,
MOSPD1, RORC, GNAZ, MFAP4, PSMA8, C3orf36, PAQR7, PCDHAC2, ABCC3, NLRP2, GLRX2, SSR4, TEKT4, IL32, CHEK1, PTPN6, GOT2, ITGAE, TACC3, PACSIN1, QPCT, RAD54B, MUTYH, TNP1, PGC,
SPMIP5, ZNF492, MRPL23, KLC3, TYMSOS, ISY1, MTARC1, SLC30A3, KPTN, MAJIN, SMG9, TSGA10, PRKAR1B, TMEM250, HOXB13, SCAND1, TMEM242, DTWD1, TAGLN2, FAM110C, RGL4, COX5A, SLC5A11, CLOCK, ANK2,
TNS3, PPP1R3A, FBXO44, SIRT7, BPIFB2, RNF20, IL38, PIGS, EPB41L4B, F13A1, AGK, RGL3, TUBA3C, LGALS14, CUL9, SYNJ2BP-COX16, WNT2, ARR3, SPOP, EEF1AKMT3, FLVCR2, ADAM8, CIAO3, S100A5, TLK2,
PFDN5, PTPRN, HTRA3, AGXT2, PEX10, CYP3A7, U2AF1L4, EIF5, PTH1R, FBXW9, SPARCL1, IPPK, GJB1, MIER1, ANTXR1, PRAMEF8, MDH1B, PGM1, SLC9A3, LCN2, CYP27A1, NANOG, CD8A, EGLN2, MCPH1,
TACO1, PURB, SREBF2, TSPAN15, AKAP19, ZNF44, KRT5, ITLN2, CDKN1C, SLC16A2, PLPP1, CFB, PPP6C, OXT, IPMK, ACTR3B, PGLYRP2, ASB1, TBC1D14, ITM2C, TESC, CASS4, EVI2A, SLC20A1, CERS6,
CERKL, ZPBP2, ING5, L3MBTL1, CFDP1, FAF1, SNX30, MGAT3, EXD2, ZNF488, ZNF248, SLC17A4, DERA, ENG, LINC02908, POPDC2, SYNE1, CYP4F8, NANOGNB, PLEKHF1, FASLG, PWWP2B, CEACAM7, DPF3, HDHD5,
SLC30A7, GLIPR1L2, ACAD9, SIRT4, SETD1A, HLA-DQA1, CYTH1, PGBD5, OGT, TCAP, ATP2C2, SPECC1, MRPL43, CALCOCO2, CHD1L, ACP2, TCP11L1, H2AC13, PDE4B, KATNBL1, PGGT1B, BARD1, HPGD, NIPA1, ZNF629,
ZNF76, RNF168, FHL2, RAD54L, CHST12, BORCS7, MMP7, FASTKD2, TKT, SLC25A25, ICAM3, LAMB3, KIAA0040, NACC2, FAM76A, CD300LD-AS1, MICAL2, OCIAD1, ABHD11, PRRC2B, KCNJ18, LDLRAP1, SMARCE1, KCNAB2, TNFSF10,
IL40, NUP58, MAP4, PRM1, TBX5, TLCD5, RUNX3, LMNB1, CD9, TMEM167B, ALS2CL, LEAP2, C19orf12, ZMAT5, FOXD4L3, DUOXA1, MT2A, CAMKK1, SYNPO, HAGHL, CCDC17, SIMC1, NUBPL, LOC647589, CDKN1B,
GOLGA4, DNM1, PSMB2, SLC16A5, ZNF205, OLA1, FAM53A, PHF12, FABP3, RPL36A, LMBRD2, KRT9, PFKFB2, MLN, TMEM171, PPP4R1, SDHB, CCDC68, SPANXN4, CLU, GABRB1, ENOX2, PYDC1, UGCG, AMER3,
SEPTIN8, CCDC112, PREX1, REXO1, HAUS2, RBMX, WDR45, FMNL1, DIAPH3, RAB4A, LRRC42, PLEKHG5, LCAT, HEATR4, NPTX2, CD86, TSPYL1, UCP3, IL18RAP, SSX3, PAM16, ALMS1, KRTAP5-9, MOB3C, NFKBIB,
RIPK3, HTR3E, LAX1, HOXC10, PCMTD2, CLNK, BAALC, PEX7, ARHGAP30, OTX2, MELTF, SCMH1, MOB1B, NLN, FAS, DHFR2, LGALS3BP, MSS51, GPT, KCNH5, C22orf31, CENPB, P2RX1, KLHL5, RRP9,
SPRR4, TRAPPC1, MAF, KCNE4, DMKN, TCEAL7, FCRL4, SPANXB1, LEPR, L1TD1, NFATC4, SLC26A1, BOLA3, GABBR2, FAM124B, LOC642597, DLG4, SEL1L, ZNF276, SEC22B, FCRLA, KLK14, POTEM, SNX5, FOXA3,
ODF2, ZNF791, EXOSC4, OBP2A, ISLR2, ATP6V1G3, CEP164, CCDC50, PSG11, GPR83, SCD, SFTPB, SFRP1, ZNF436, HSD3B7, KRTAP10-3, CD6, PLEKHG1, APOL4, PTGDR2, ADGRG1, PAQR3, CIB2, TRPV1, LOC100130933,
ZDHHC13, PXT1, ESF1, AHCYL1, PLAAT5, CABIN1, ATP8A2, WBP1L, POLR2L, IL18R1, HEBP2, RCAN1, EXD3, ALDH1A3, CDYL2, CD1D, MAPK11, ALDH2, SLC31A1, RNPC3, CD44, TEKTIP1, TREML4, CNTNAP3, EMP1,
SELENOP, RIN1, IER5L, C1GALT1, RGS4, GKN1, ORC5, TBX6, HSPA14, NOD2, KLK15, ZNF784, TFR2, EXOSC5, MYRF, HIBCH, BCL7B, ADGRF4, LCN10, PRR35, WNT8A, SIM2, NBR1, NARF, CSMD1,
SERPINF2, DNM1L, RAVER1, CCDC154, CREG1, IFITM5, GJA4, MYO1B, ASIC5, EIF4A3, HCAR2, CATSPERZ, FLT4, CELA2A, GAMT, ZNF117, UEVLD, SPACA5, MGME1, FASTKD5, WDR53, SLC22A3, ABCC4, DEPTOR, RNF144B,
ATG9B, SKI, CSF3, GLB1L, PNPLA7, WASF2, LOC389493, PI4K2A, FZD8, LYPD3, EFNB2, PTGS1, TBCD, PHF20L1, HEPACAM, NHLH2, GPRASP3, MPEG1, NAGK, RAC1, CST2, FIMP1, HOXB1, NRXN3, APBB3,
GSR, CC2D1A, CORO7, STARD8, SDR9C7, FOXN3, KCNMA1, MTUS2, HSP90AB1, DDX17, LRP5L, GPR107, RASGRP3, GTF2F2, MKLN1, SERPINB1, MNMIP1, RHOU, TM4SF1, FCN1, EXOSC3, TENT4B, NCKAP1, SDS, SPANXC,
PLXNA4, MAL, CENPC, PICK1, SENP1, SNTA1, PTPDC1, FANCL, H2AC11, PDLIM7, CABLES2, POLR1B, C6orf136, TMEM185A, GP6, SLC19A3, CDY2A, C8orf34, PAK1, ROR2, ACTL6B, CD22, SAMD8, AEBP2, CDC7
